Organism: Homo sapiens
Source: Harmonizome dataset PFOCR Pathway Figure Associations 2024
Set type: pathway
Association: protein-pathway associations extracted from figures in published literature
Measurement: association by literature curation

Genes (15):
- ATM (ATM serine/threonine kinase)
- BLM (BLM RecQ like helicase)
- EXO1 (exonuclease 1)
- FEN1 (flap structure-specific endonuclease 1)
- LIG1 (DNA ligase 1)
- LIG4 (DNA ligase 4)
- MDC1 (mediator of DNA damage checkpoint 1)
- RAD51 (RAD51 recombinase)
- RAD52 (RAD52 DNA repair protein)
- RNF8 (ring finger protein 8)
- TDP1 (tyrosyl-DNA phosphodiesterase 1)
- TPO (thyroid peroxidase)
- WRN (WRN RecQ like helicase)
- XRCC2 (X-ray repair cross complementing 2)
- XRCC3 (X-ray repair cross complementing 3)

Set: PMC3123739__F8
DNA Repair Deficiency in Neurodegeneration (Pathway Figure Optical Character Recognition, )
Study: PMC3123739
Link: https://pfocr.wikipathways.org/figures/PMC3123739__F8.html
